Term: epididymis (part 1 of 3)
Species: Sus scrofa
Database: TISSUES (Jensen lab), experiments channel; confidence from 1 to 5
Description: A system of ductules emerging posteriorly from the testis that holds sperm during maturation and that forms a tangled mass before uniting into a single coiled duct which is continuous with the vas deferens.
Identifier: BTO:0000408
Parent terms: is a internal male genital organ
Aspect: BrendaTissueOBO

Genes annotated directly: confidence 0, Array (3545):
ZNF18, GFI1B, CPN1, PAK6, HEYL, DOCK11, TMEM139, SPACA6, LGI3, PLEKHS1, ZNF280B, SMAD6, GADD45B, IFRD2, ANP32E, METTL2A, MIR187, FBXL6, LMLN, TM4SF18, GEMIN2, INPP5F, USP13, KIF12, APH1B,
GHR, POMT2, ACE, ZNF81, MAMDC4, FKBPL, ABRACL, ADCY5, TNK2, CD22, SPINK4, ME1, TTC7A, CD40, TRIM65, CEP135, U2AF1L4, ENPEP, VPS52, DENND11, BCL7B, LOC100515166, DYNC2I1, CRY1, C5H22orf23,
MAN1A1, TBATA, NKAP, GPR83, NXT1, ANGEL2, MRPS35, SULT4A1, SPACA4, B3GALNT1, RECQL5, CDC25A, FAM76B, GGA3, THEMIS2, MGAT5B, SUN1, SFXN2, GFRA4, EIF2AK1, CNST, LCN6, CFAP36, LRFN3, MEIS3,
BRPF3, LOC100157987, SPATA13, LIMD2, MYRIP, DBP, PPP3R1, USP28, MYCT1, NOB1, DDX23, ZNF79, FBXO25, P3H3, VILL, SOHLH1, DYNC2I2, FIGLA, CDK5R1, HOXA13, TMEM201, GMPS, FAM170B, CPEB1, BOK,
PRELID2, GALNT5, GFRA2, GRIA1, DDX47, CASP9, MZT1, MC3R, MT1A, GAS2, LOC100514860, SPATA18, CCDC137, COL13A1, PRRC2B, UBE2QL1, NOL8, TMEM168, BCAM, TCEAL1, PODN, ZNF839, DNAJC21, NPFF, LOC100515551,
FXN, LONRF1, RIMS1, PRDM1, MEPCE, MMD, LOC100524737, EXOSC3, TRMT2B, HSF1, IL11RA, RBM24, MDGA2, ASXL3, AVP, MOGAT2, MDFI, FGF23, TRAF7, GAREM2, ZNF641, DCAF13, MIR100, IGF2BP3, CKAP2,
FASTKD3, ZNF366, S1PR3, EIPR1, C2CD3, LHX4, SUPT6H, IL12A, FGF21, VENTX, ZBTB37, CDKL1, PM20D2, RAB11FIP1, PRIM2, AIMP2, SHPK, FOXI1, AMPD3, TTC29, MSL1, ALKBH2, TMPRSS4, NEURL4, MFN2,
CLYBL, NPM3, TMEM237, SGMS2, GPN1, MFAP3L, DHRS4, CTRL, ANXA8, XRCC1, BCORL1, LOC110258087, PRAP1, CSRNP3, ANO9, F1SUX2_PIG, NIP7, WDR11, ALDOC, XRRA1, FXYD2, RAB11FIP3, SSRP1, RASGEF1B, SCUBE2,
NUP35, ELMOD2, CXorf21, ZNF613, TUFM, CBX4, ZDHHC14, FBXO4, RAD51B, TMCC2, ssc-miR-365-3p, BIN3, TRPV4, SPR, LSM11, RHBDF2, KCNT2, SLC22A23, LOC100738412, PACS1, NUDT16, GRIN3A, RMND1, DNAJC15, FRG1,
ASB13, LOC100737912, LOC100516039, A0A287B5P1_PIG, DEF6, CCNQ, SGTB, A0A5G2QIM0_PIG, R3HCC1L, PFDN4, REM1, UTP11, TTC27, KCTD17, VRK3, EIF2B3, TRPC4, ACOT8, ENO4, CTCFL, ST6GALNAC4, LETM1, NRARP, GRTP1, EMILIN3,
TUFT1, SLC25A32, DDN, PPP1R3B, DISP3, DNPEP, RAD54B, DENND2A, RTCA, FN3KRP, KLHL3, CLSTN3, PWP2, STRA8, HSD3B1, KCNU1, CHRDL2, SYTL1, SLC29A4, DNAJC7, CAMTA2, POLR3E, THAP7, DNAL1, C4H8orf33,
MTERF1, PLA2R1, GCC1, MDC1, FGF12, TRIM72, SLC2A7, TBC1D22B, MN1, DBNDD1, MSANTD4, RDH5, LOC100153240, HMGA2, KIF17, MRPS34, THBD, TTC21B, PAQR4, ZNF76, RFLNB, TJAP1, PRKAB1, TUBGCP4, CCDC9,
C12orf49, DDX60, MYO18B, RGS16, ATP1B2, SLC45A2, TPMT, TOP3B, UCP2, JADE1, PPP2R5B, INO80E, SLC47A2, PPM1M, VAMP2, NHP2, LMBRD1, CNTFR, RFK, CACNA1E, PPP1R36, LOC100155138, SPPL2A, TMOD2, ZBTB8A,
MTERF2, NEK5, ADAMTS4, EARS2, ZC3HC1, ALDH5A1, SLC25A53, FDPS, DNAJC6, DYM, CFAP91, KLHDC7A, SLC22A15, RGS22, CHMP1A, SEL1L3, ABCC10, LRIF1, ATXN2L, CLMB, CLDN18, BMP3, PEX13, TCAP, TCEAL8,
PRKCQ, ND6, SLC35F1, CASP10, C15H2orf69, PRDM6, UTS2, LOC100516891, TSR2, IL18BP, ALG14, SLC4A1AP, CYB561D1, KCNG1, SHARPIN, FGGY, SCYL3, MIR34A, ZSCAN12, LAGE3, SNED1, SCG5, PPTC7, ABCA1, IRGQ,
DDX31, TAMALIN, B4GALT2, PMS1, DUS1L, ANKRD33B, APOOL, LOC100626147, FOXP2, MNDA, DSN1, HEPACAM2, DHX36, ISCA2, PCSK2, ITGA6, SEMA3A, FNTB, NUDT1, ADAMTS3, RNF123, TOMM40, PLCD4, TRIM21, SLC75A1,
LOXL2, PRSS55, C1GALT1C1, CDC34, CYBC1, FOXB1, C1QL3, CA5B, NPW, LOC100156062, APBB1, GARIN5A, KHDRBS3, NQO1, LRRC49, TBC1D8, CADM3, CELF1, GALNT9, KRT15, TMEM45B, BBS12, CPSF2, ANKRD22, LRSAM1,
SPCS1, PLAUR, LOC100627167, RBM15B, PRRC1, SUMO3, PTGR1, PTPN23, WDR27, ZNF514, MIRLET7A-1, HELQ, SKOR2, ZNF23, USP54, ADCY3, RIPK3, CLDN23, NPTXR, SLC30A8, LOC100302368, PTPA, CYB5D2, INA, RMC1,
GCLM, LPCAT1, TAF10, AZGP1, OR10S1, EPHA5, RNF222, ALG12, OR10Z1, ANAPC11, SPAG16, MRS2, CFAP20, MANSC4, MIER1, A0A287ANG8_PIG, CRB2, STIM2, CNDP1, CFAP157, EFHC1, LIG1, DPP3, PRR35, AIFM1,
ARHGEF1, MREG, SLC35A3, TG, SERPINB8, TIMM8B, GAR1, NPSR1, DHX40, ECD, SORL1, AGBL5, GCKR, KHK, FAM217B, NIM1K, NUDT6, KIAA0586, RPUSD3, LOC100524508, CISD3, MAFF, F1SMH2_PIG, LOC100516084, COMMD3,
REL, NDOR1, LDLRAD4, ZNF689, SLC25A26, AARD, GOLGA5, SIGLEC15, NHLH2, WDR3, RPS11, MSX1, SEZ6L, ROR2, SFSWAP, ABHD17C, SLC35A1, EMC9, ITGA2B, DOCK5, BLOC1S5, DUSP3, HMOX2, FBXW8, SNRPA1,
LYPLA2, DFFB, PGAM5, STIP1, PDCD7, ERMAP, SELENOO, SRPK2, PAG1, F1RNR1_PIG, HOXD1, BCCIP, NALF1, POLR1E, KIAA1958, CHML, GRIA4, MTFR1, ZNHIT6, NEXN, ANGPT4, C3H2orf42, NUFIP1, BICRA, CDKL2,
UBTD1, TULP4, CYP4A24, FAM180A, MINAR1, TM6SF1, KCNA3, TNIP1, ZMAT5, NFIL3, CTRB2, SLC27A4, PNKP, TRAPPC13, NRIP2, SUMF1, CUL4B, CERS6, NIPAL3, SIRT7, SLC9B2, ACER2, ERN1, CYP27A1, LDLRAD3,
FCRLA, TBC1D2B, RPRD1A, ZBTB18, PACRGL, PLEKHH2, SEMA4G, TCEANC2, NUDT13, TBC1D32, PPP1R35, SETD9, PSMC2, STK40, USF2, TUBGCP6, UBE2T, NUDT17, RBM41, RBM12B, RTN4IP1, FRS3, URGCP, CDON, IFT54,
FIBIN, ELOVL1, IGSF8, ENDOV, RITA1, TATDN1, HIPK3, ALKBH4, ZNF831, TRPM8, ITGB4, GDF9, ST6GALNAC6, ZDHHC15, MTMR11, SNTA1, B3GAT1, XRCC3, RAMP1, PALMD, INTS4, PKP1, MMGT1, ATF5, STPG1,
LHX6, IQCC, FAM117B, BLMH, PML, GRK7, HERC6, KASH5, NTNG1, DNAJC16, SERAC1, LCOR, SPG21, GIMAP6, ITIH2, SORCS3, KY, BCOR, TMEM185A, STX1A, AP2S1, ERBB3, UTF1, PUS3, GSTZ1,
XYLT1, MLH3, SEC31B, GZMM, ITIH4, AMIGO3, EPHX3, KRT25, MIR214, ACE2, ERFE, STK33, CALY, LIPT2, ABTB1, FANCI, THSD1, KCTD11, CCL2, ZNF449, PSD3, CHD7, AKIRIN2, FTSJ3, MID1IP1,
OAZ2, LRP12, TMEM25, EVL, A0A287BI91_PIG, LOC100152873, PYROXD2, RNF182, HABP4, SLC13A4, KLHL35, RCL1, SHROOM2, OTOS, CTDP1, CD72, PEAR1, FDXACB1, LOC100152206, CDKAL1, GSDMD, ZNF567, MID2, A0A5G2QKY7_PIG, PHF23,
XPA, C1orf210, GNB1L, RAB11FIP4, VPS26C, RNF122, EED, DNAH9, TAF1A, FRMD1, MAIP1, CIDEA, LOC110258323, LOC110256581, DMRTA2, OLFML1, SEMA3F, PPP2R3A, MTMR4, MSH2, PDK4, CDC37L1, METTL13, MUC4, NUP107,
STING1, USB1, MED8, VIPR2, EML3, LOC100620521, ARHGEF19, LMTK1, ZMYND10, NPHP1, GCC2, PEX11A, BLM, DOCK2, MACO1, LIN37, ABCB1, VRK2, ZNF518A, MCF2, CHD5, RAD52, ARHGAP30, GLE1, PCYOX1L,
POLR3F, MYBPC2, LOC100158011, XIRP2, IRAK1BP1, ANO3, APPL2, UBXN2A, NOXA1, NCF1, RAP1GAP, TNFRSF17, B4GALNT2, FKBP1B, NRBF2, ELP5, MEGF11, VPS37D, ZNF276, AK4, KBTBD7, TAC3, GNB3, TRIM4, NAA16,
POLR1B, CEBPA, GUCY2D, ATG14, OTULIN, STX6, RPS15, TSPAN33, CX3CR1, CCN4, MRPL50, SLC30A4, NSRP1, PPP5C, SH3BP5, CFAP300, TAPT1, AAAS, KCNG4, RAMAC, ABCG1, PRPSAP2, CLEC18, LOC100522130, ERICH1,
LOC100518330, DNAJC27, FGF8, UBE2O, RPL10L, EVC, RAB4B, AP4E1, CMKLR2, CRTAP, RCCD1, AOC1, MAP3K20, TIMM29, PGAP3, PWWP3A, TNNI1, FSD1L, FEZ2, SELL, RP1L1, GRHPR, UNC45B, TSEN2, ETV3,
RARG, ZNF205, DGKZ, INHBA, ZKSCAN4, ICA1, DLK2, KIAA0930, GRAP2, HDAC8, MED25, CCL4, BRINP2, NUDT14, GPATCH4, ATP5MG, ONECUT2, LIPE, DIS3L, RSL24D1, CRISPLD1, CRTC2, DDX24, TENM2, RTTN,
NCF4, PIGX, MPHOSPH8, IGF2BP1, PLCD1, FAP, TTC23, DOLPP1, CDH6, PIK3IP1, KLF1, SPNS3, SV2A, CGREF1, PBDC1, PLA2G1B, OCIAD2, SMC5, ERO1B, TAF4B, MICAL1, A0A5G2QZE0_PIG, SNX33, LNPK, NR3C1,
GNPAT, ASPHD2, TTC4, PACSIN2, MECOM, GPSM3, CIITA, SLC35H1, PADI2, CELA2, GNL1, MED4, MRAS, DYRK3, CEP78, TXNL4A, LNX2, SLX4, MIR429, ING1, TBC1D16, MGAT3, LHFPL1, RIPOR1, SLU7,
TBC1D15, SYN2, PPP1R16B, PRMT7, SLC5A6, SLC1A7, FAM117A, KCTD6, NOS1AP, DCPS, NCOA7, POGLUT1, MAD2L2, LOC100154757, CSF2, GRID2, LZTS3, LYPD1, ZNF777, SLC2A11, GAREM1, DGAT1, PNO1, HMX2, HOXC13,
LAPTM5, LEPROTL1, NT5C, TUBGCP3, SLC66A3, RIPK4, THAP3, LOC100736569, HOXD4, C7orf50, TCF15, FERMT1, DTX1, ECRG4, VWA5A, TMEM270, F1RF63_PIG, SRM, GPR52, TENT5B, A0A5G2RFA1_PIG, MAGEF1, CGRRF1, BCAT1, MYO1G,
PTPN7, MTG1, DEFB1, ACOT4, CYB5R1, FOXQ1, RELL1, GRK4, CRELD2, SMC1A, ZC3H4, TRIM32, DSG1, TXNRD3, PIAS4, PDE12, SLCO2A1, PFDN2, KPNA5, URM1, ARSJ, UCK1, LOC100737060, GRIPAP1, DSTYK,
ACSS2, PNOC, RSRC1, NR4A2, ZDHHC18, SAE1, SCML2, ZNF2, MIR205, ASNS, PALB2, ADARB1, DCX, NUP42, NFRKB, GTF2H3, LMBR1L, SYNDIG1L, ARHGAP36, NRAP, CAPRIN2, ENC1, CCDC74B, ZC2HC1A, ARHGEF7,
LOC100154979, LRRC3C, SLC37A1, SMCP, PCMT1, PRR5, TNFRSF19, ZNF697, SHROOM3, RABL6, FAM193A, IFT27, PKD2L1, LOC106506400, CRYAB, ANKRD13B, STOML2, RFXANK, MDFIC, CSMD1, PBK, VRK1, ENTREP2, BCAS4, BDKRB2,
SUGCT, PPP1R9B, NDUFB11, UBE2G2, LRRC8B, ADCK1, F1RN91_PIG, ENGASE, A0A286ZW56_PIG, CLIC5, PBX3, ZNF281, DOK7, SNX11, PAQR3, CCNYL1, BICD2, MRPL28, DNHD1, NCKAP1L, DPM2, DNM3, LOC100521562, ADAT2, GRIK5,
DZANK1, PHF10, TLNRD1, CDKN1A, MGAT2, HGF, MAP3K8, METAP1D, CD3E, FRMD8, SLC39A8, ABCB6, FMO5, PANK1, RXYLT1, ESPNL, LSR, TBC1D7, MASTL, NOLC1, CNPY3, TATDN3, DLGAP1, SUV39H1, PARP12,
I3LND9_PIG, TREM1, LCK, ACBD6, RFTN1, SELP, DSE, ZFYVE27, LOC100624131, SPRYD4, CD3G, DLGAP5, MIDEAS, MYT1L, MBD6, SASS6, TIPE3, SUSD4, LMX1A, CD36, GIPC2, ABHD18, TRAPPC14, A0A5G2QK97_PIG, PEX12,
PLPPR4, SFI1, EDA, GET1, METTL4, PARVG, PPIP5K1, ABCA7, PXYLP1, SOCS7, NCAPD3, EGLN2, ADAM15, FANCG, ME3, KANK1, EPHB6, OLIG1, LOC110255217, SEMA4C, RNPEPL1, SEC13, NPHP3, BZW2, PCK2,
COLEC10, TUBE1, PSMG3, HSF2, ESCO2-2, LANCL1, SLC24A2, SUGT1, WDR24, KIAA1217, TTC39C, UPF2, UNC13B, C6H1orf174, WFDC5, MIR181B-2, ISM2, ZNF385D, CLCN1, CASQ1, PRKCG, SEMA6A, COIL, PLPP7, DIS3,
FEZ1, LOC396787, ACVRL1, SYBU, NOS2, FASTK, KCND1, ADGRG5, TMEM182, TCTN2, VPS33A, JAM2, VTI1B, PRKCZ, LOC100517771, NCAPH, SOCS6, RGS6, GPD2, KLHL20, CD48, VANGL1, EGFL6, PIK3R4, GPAT3,
STAG3, ZNF365, PYM1, RAF1, ACYP1, WDR38, PDE1B, SGSM3, PLAAT3, VDR, TTC9, OR4K2, EMILIN2, TMEM109, RUSC1, STK10, A0A5G2R6Z1_PIG, CCDC66, NSD1, SYNJ2, SMYD5, NEK6, LOC100522401, CRNN, ARHGEF15,
I3LA07_PIG, DPF1, EBNA1BP2, C1orf53, GPT2, GJD4, CNTN3, BICD1, EFCAB6, ETFRF1, ADAM21, VDAC1, ZBTB12, MAP7D1, MCTP2, CARD19, KIF15, S1PR2, CLK3, MAP6, SMG5, HECA, HAX1, CENPA, KMT5A,
UGT1A6, AFG1L, TXLNG, SEMA4F, CD247, NLRC3, SP7, PRKAR1B, F12, DPY19L4, MIR192, CIDEB, A0A5G2QZ01_PIG, ISX, NKX2-8, LOC100624226, SOD2, OSBPL1A, OXNAD1, TMEM151B, PPP2R5D, RAB29, METTL5, FOXF2, RAB3IP,
DUSP19, NUF2, NECTIN2, TDRKH, UBOX5, PRMT9, UACA, SBSN, ZNF346, ABCG5, ESPN, DRAXIN, SLC16A14, ADAMTS20, TMEM138, PLEKHG5, DNAAF2, SCN3A, CDPF1, KLHDC7B, TIAM1, ATP10A, RAP1GDS1, FEN1, TMEM44,
BRICD5, LOC100520342, ZNF787, RRP12, ACKR2, RPAP3, CHN1, GOLGB1, WHAMM, MRPL1, ZNF648, INPP5D, SLC43A2, MATN1, NME2, SLC10A2, PRPF40B, KIAA0513, MCM3, LOC100512210, WNT2, PCGF6, FCSK, HS3ST3A1, OSGIN2,
A0A5G2R693_PIG, SLC18B1, TARS1, TMEM106A, NR5A1, CBX1, ASCL4, TTC5, GPR176, FAM3A, LOC110258963, WNT9B, ROBO2, MAST4, POFUT1, SLC25A21, NGFR, SELENBP1, NCALD, PTN, SKIL, DPT, PCGF5, TLDC2, SCARF2,
ITGA11, ABITRAM, DHX34, VPS16, METAP1, CNTN1, IGFALS, TBC1D30, NR5A2, ADPRH, MTOR, GATA5, RUSC2, PLCB2, CMPK2, INTS6L, LHFPL7, ZBTB7B, ZWILCH, CDH23, NDC1, CD19, SLC17A5, ARHGEF11, TRIM59,
TIMM10B, CSK, PILRA, IL25, NDUFAF7, IPO4, ZNF582, CEP57, AKT2, HCLS1, UTP20, NECTIN4, DHX30, RAB27B, DHX8, IRF1, RPL17-C18orf32, SPATA6, PYROXD1, CELSR3, SMARCE1, PTCD2, HMGB3, FBXO15, ARHGEF10L,
HECTD4, LOC100516631, KIF3B, MAP4K1, FBXL18, LRTM2, KLHL2, SACK1F, ADD2, PPRC1, PITPNM2, RASA3, CNOT6, INTS2, RCHY1, GABRD, SEMA7A, RAB11FIP5, RNASEK, SNX24, CPOX, KCNJ11, PPM1J, TACO1, CHMP6,
SOX21, HPSE2, MTRR, WDR87, LOC100152712, SHE, DGKE, SPIN3, ST3GAL4, SLC25A33, CLEC14A, RSPH14, DDIT4L, RAD17, CEP104, THTPA, DOCK3, INTS5, CD248, ACADM, HABP2, MVK, PDGFA, DNASE1, SENP2,
PCSK4, RUFY3, BEST1, ALAS2, CASR, SH3BP5L, NEU1, MAGI1, MRPS7, IMP3, ANLN, NKIRAS2, COMTD1, NAPB, CIAPIN1, ZBTB8B, C4orf46, GNL3, OR6V1, FOXM1, TSEN34, NUP188, LIN52, PIF1, MRPS11,
HSD11B2, ALX1, LOC100513868, ZNF622, KIAA0754, ERMARD, ILF3, EYA2, CDH24, SYT2, BLTP3B, PLS1, CREB3L4, TRIM14, LDLRAD1, QPCTL, RIMBP2, CDK15, P4HTM, ARID4A, CCDC30, EYA1, GSPT2, LOC100153340, KDM4C,
MYB, TRIM7, PSRC1, STAB1, TMEM129, AMMECR1, PCDH1, UBR7, ATRIP, MKS1, GSKIP, TBC1D14, KPNA7, FEM1C, MIR27A, AP1S1, POMT1, VSTM2A, SELENOT, ATG9B, OR10A4, PM20D1, PCSK9, ARHGAP23, ZCCHC4,
LRRN3, LINS1, PHC1, C11orf53, KIRREL3, GMFG, RASSF10, ERICH3, ARID3B, SMYD1, SPRYD3, TEX14, PCED1A, NT5M, THG1L, SETDB1, CBLN4, GLTPD2, MVP, IKBKB, FOXD4, OMA1, FLOT2, REV1, ARL3,
NMT2, SRGAP1, MYL1, PTPRJ, TRAF2, NKX2-5, AHSG, I3LQ36_PIG, TRMT9B, LETM2, STMN2, ZNF583, A0A287BKK9_PIG, CCDC61, KRT32, PCGF1, PRDM12, ZNF655, DOCK10, MYH7, MAP1A, FTH1, EBF4, DHRS1, DCAF11,
PAICS, FST, COASY, ADAP2, CHD1L, MSMB, TRAF5, SART3, POLG, HSPA12B, OTUD6B, PLD1, ROBO4, FBXO39, SLC25A22, SERPINA3-2, ZNF395, LOC100516511, GUF1, OR51G2, ZC3H12D, CORO6, POLL, VMO1, DBNL,
CEP76, SOST, BANP, CHCHD10, SHISA2, ZUP1, BTBD17, FANCD2, BAALC, TMEM100, IMMP2L, MCHR1, SLCO1A2, ASB2, LCP2, PIBF1, E2F1, MRM1, NEFM, RPS6KA1, BICDL1, SAMD14, CTH, TMEM26, PDP2,
GALNT16, PPFIBP2, PDZD7, GCA, CHST11, RINL, TNS2, SEMA6C, USP18, L1CAM, CDKN3, WWC2, TPBG, SEC16B, BCKDHB, RUFY4, ARHGAP4, INSYN2A, HYAL2, LGI4, CEP97, TBX15, ADPRS, ZMAT1, SLC52A3,
MYCL, C17H20orf96, PRR15, MTM1, FFAR4, ESAM, DNAAF5, TBC1D20, FAT2, LEMD2, UBASH3B, PDCL, SLC35E4, STRADA, GRAMD4, MYO16, IHH, KCTD7, RGP1, KIF21A, EDN1, LOC100156766, TAF6L, ADORA3, ARRDC3,
TPK1, WNK2, LOC100153366, KLHDC9, LOC102158088, NOP2, C1H15orf61, WDR47, RFX5, SNRPF, TMEM52, HINT3, JAK2, GRIP1, FXYD4, ARHGEF5, ADI1, DTX3L, S100A14, ST8SIA2, WWC1, SPATA2L, GRB7, DIO3, GFAP,
INTS11, RMDN3, PCNP, CCDC146, GON7, SLC35B2, UTP18, PCDH19, ANO4, CSKMT, ANKRD29, PLAU, DPF2, IGDCC4, CCDC198, LRP8, GPD1, LY6H, BET1, GRIK3, LTV1, AP4S1, CAMSAP1, SERPINA5, DIPK2B,
SYT17, CDIP1, NALF2, PGM3, PITX2, TFCP2L1, LIPG, DNAJA3, SLC45A3, RBM27, TELO2, TCP11L2, AP4B1, ZNF268, AMDHD2, A0A287B4H3_PIG, NPC1, TLE3, ATP6V1D, DUSP15, ZNF410, SFTPC, BARD1, NRG3, LGALS12,
SLC7A10, PSMA2, MMAB, HOXB5, NEURL1B, FAM221B, AFG2B, CRACR2A, GLI2, CAPRIN1, MARK4, MMP24, TMEM54, CHMP4C, LOC110258581, ZDHHC23, HSPBP1, HPS5, NME3, PRKDC, RECQL, MROH6, PLD5, ANGPT2, NRXN2,
GFM1, SCUBE1, CNOT10, POU6F2, OR51F2, NOC4L, PTPRB, TESPA1, ZNF830, ETNK2, PLCH2, PLCD3, CDK11, PNPLA4, CTNNA2, OR51E2, PEX14, PKN3, HAND1, PEX2, SLC4A11, FJX1, POLE, PPP1R26, FHIP2B,
CHST7, SPATA3, CHD1, CCDC69, KIF24, SFT2D3, MICALL2, ITPKC, TMEM42, PTGR2, ATP13A4, C9orf131, WDR54, CSMD2, RIMKLA, ZNF32, GRAMD2A, TRIM62, SPAG1, FUOM, TMEM107, USP5, PLA2G6, TLCD1, LFNG,
CCDC191, MRPS30, CDH7, AHCYL2, SYT9, PCID2, PRPS2, YBX2, NAA38, ZNF182, IVL, CCNB2, TFE3, SCAF1, LOC100157785, CHRNA3, SERTAD1, ASF1A, PLAC8, CFAP100, LCAT, KCNE3, TRIM66, NT5E, CUEDC1,
DEFB128, SCN1B, DNAJC28, ZNF674, CISH, AMER1, ARMH4, GPR183, GTF3C1, GPD1L, MIIP, ITGB3, ZNF740, FOXA3, PDE10A, CLEC11A, SDSL, MAFK, RCAN2, LHX1, PICK1, XRCC6, TMEM198, ZAN, XKR4,
TRAF4, UBXN8, SYDE2, ZW10, SPOCK1, TREX2, SLC1A3, TPM4, UNKL, PLPPR5, NARF, VAV2, RMI1, F10, CFAP58, LYN, FAM149B1, RGS4, B9D2, RFC1, TLR8, OPA1, TRMT61B, CWC22, ZNF213,
VIPAS39, HEXIM2, STK32A, CFAP73, SH3GL3, JPH2, NPAT, GRIN2A, HES3, KDM8, PTPN18, DNAAF10, INS, PIGH, ZNF541, TIMM21, NR2C2AP, CNNM4, ACTA1, SCUBE3, CEP290, TRIM35, TCEAL4, PMS2, IL34,
MIR505, ZC3H3, ZNF684, SYNM, LRP3, LOC102158693, NSUN3, LOC100519177, SCN5A, GRK5, RCBTB1, RNF152, ZNF34, PRSS22, MCRS1, ID1, MYPOP, KRIT1, TMEM63C, UTP4, LOC100157955, ANKZF1, ACOT9, TPD52L1, NDE1,
STEAP1, OGG1, UPB1, FA2H, LDHD, MIR30D, LONRF2, PHF14, SLC26A1, SIX2, IFI35, WDR77, ZFAND2A, SPMI, DUSP28, KIF3C, C1RL, MAGEH1, TYRO3, SLC39A6, TUBGCP5, PRDM15, DENND2C, SGK3, NUDCD3,
ZNF438, KIF23, ADAP1, MANBA, ZBTB26, CCDC120, RPA2, GALNT18, PRSS16, ARL10, GDPD5, IL17RC, UIMC1, C1D, MESP1, DCLK2, KIF1C, AVPI1, CFAP65, CCDC22, AGTPBP1, CCDC60, TAF13, HPS4, LHX9,
THBS3, A0A5G2QE41_PIG, JMJD6, FBLIM1, HTT, GGT6, SNRPD3, SETD6, PRPF31, GATAD1, AP5M1, KLHL12, LOC100152878, MAN2C1, MRPS14, C3orf18, RIMKLB, PDE1C, GORAB, DRD2, MIR218-1, TBCCD1, CYP2U1, FBP1, EML2,
MIR95, SYNDIG1, EDARADD, SEPTIN3, FAM171B, PLEKHA4, F1S7L1_PIG, NCCRP1, HMGCL, S100A2, EVI5L, OPRK1, KAZN, CEP126, A0A287B8J8_PIG, PDZRN4, MRPL2, HID1, NUDT19, MEOX1, KCNJ14, ODAD4, L3MBTL3, MTF1, RMDN2,
GON4L, CENPP, PFKFB1, LOC100514009, PSMA5, SETD1B, CNIH3, TBCE, TRNT1, SYMPK, MRPL22, IQUB, PLAA, PACC1, NLRP7, DNAL4, LOC100520042, CBFA2T3, RRS1, ABCA3, C14orf119, RDH14, HMBS, PRF1, WRNIP1,
PITX3, HSPBAP1, CKAP2L, RNF157, NUDC, NKX2-4, DCTN6, HSPB9, SLC27A3, CTNNBIP1, TRAIP, L3MBTL2, CCDC24, STOML1, DIP2B, KRT75, QRFPR, CALHM2, TMEM102, ST6GALNAC5, SCNN1A, TPRG1L, MTIF2, PRICKLE3, TEX2,
PFDN5, HAS2, TACC3, NUCB2, LHX2, UNG, MTPAP, TP53I13, TTC8, DNAJC9, CTNND2, INO80B, VWA5B2, CDC14A, LPAR4, STAMBP, CHRNB1, TOPORS, ZNF283, NANOS1, BPIFB2, HSDL1, CADM2, STX12, PRICKLE2,
SNAP29, PAK1IP1, LOC100624094, LIPM, BAP1, ETV1, GARIN1A, ZNF35, RNLS, NTN3, PDZD11, INKA2, GZMB, AK8, DENR, TDRD12, NGB, COL8A2, TMC5, SYNC, ANKS6, LOC100152566, SMG6, CLEC7A, PPP2R2C,
LCORL, EOGT, SMURF1, C2orf72, CCDC126, CSF3, PROM2, COL4A1, DCTN3, RAPGEF4, SUSD1, F1RYH2_PIG, LOC100523670, GRP, LOC100525471, POU2AF3, KERA, JUNB, HIBCH, MIR130B, CD44, TAF3, GTF2H2C, C8G, A0A5G2RGZ8_PIG,
C3orf67, XPO4, BLVRA, TMEM143, FXR2, ELMOD3, PNCK, ORAI2, RBM14, NICOL1, NTPCR, G2E3, MGST2, MSI1, TUSC1, SOCS4, STK17A, PPP2R5A, COX18, TFR2, IRF2BP1, CXXC5, LOC102164650, PRPF3, MRPS5,
SLC35E2, CCNJL, TMEM79, ZBTB35, CALCR, ZNF687, MRPS18B, DNAJC17, NMUR1, BPIFA1, LRRC32, NDUFAF1, SNX20, C11orf80, F1RI37_PIG, FIGN, LYSMD4, DNAJB4, PSMD9, CDK1, HAPLN3, SLC16A13, BCDIN3D, LOC100154182, XYLB,
ILDR2, SLC60A2, TMEM117, POPDC3, GNA14, LRP2BP, SLC26A6, RAB3B, ARK2C, ELL, METTL22, TMEM160, NEIL3, ASB8, GNRHR2, PSD, NEDD4, ZMAT3, ST8SIA1, AASS, KCNJ3, LOC100523624, GFER, CMTR2, FRMD3,
TMED5, LOXL4, GTSF1, FOXRED2, HCST, PLA2G3, SPOUT1, ZFP92, C12orf10, MYCN, KIF2C, KAT2A, CDK3, GADD45G, POLDIP2, KIF14, TMEM239, SUMF2, PDK1, TTC38, RNF138, UTP6, CNTNAP5, UNC80, SLC9A7,
KIFC3, TSC2, TRIM13, HLF, ABHD10, VAT1L, LOC110259001, MAST2, CCDC102A, BAZ1A, EXOG, ZNF629, PLEK2, RRM2B, ITFG2, RCC1L, TMEM154, RAB26, HIRIP3, AP1G2, EDAR, KLHDC4, PRKD2, ASF1B, HNMT,
ITM2A, NHSL2, F1S6W1_PIG, SHPRH, KHNYN, VSNL1, FAM89A, SAMTOR, CDCA4, RAD54L2, FIG4, RBM19, TKTL2, ZCRB1, ADAM11, CAMSAP2, HDAC11, POLR3B, SFRP5, USP35, CCAR2, UTP14A, ANKRD6, P2RY14, BAG4,
KMT2B, USP21, C19orf12, ATP6V1C1, HMX1, SLC36A1, CYP3A22, NPAS3, NUP93, WDR33, ZCCHC8, TPT1, CLEC19A, C5H12orf57, SLC25A47, ZNF335, CAMK1, MAP9, PRND, GMPR, CLASRP, MIR99B, F1RPC9_PIG, SRCIN1, UGGT2,
SLC26A2, GPRIN1, MIR1285, NELFA, IKBKG, MAPDA, NSUN7, CUL5, CCL8, GLI4, LOC100513863, POLR2J, FUBP3, CD69, KIAA2012, CITED4, GSE1, PTH1R, DMRTB1, NUDT18, ADRA2B, SYNPO2L, WASHC1, SIRT1, KAZALD1,
P2RX6, MIR133B, SMN1, ARAP1, NUBP2, LOC100623999, FILIP1L, RNASEH1, ADAM28, TPST2, FBXO22, CARD10, ACKR1, CAPG, TRIM15, NDUFA5, GDF11, ZNF174, ACADS, ZNF143, BTBD8, C12orf65, GIGYF2, DIAPH3, SMAD7,
LOC100517649, SRP54, POP5, SNUPN, STK25, TAF1D, ADGRB3, PHYHIPL, EGFL7, DNAJC2, TOE1, ASS1, CHCHD5, AGT, SH2B1, SHISAL1, SDC1, PRDM5, FHIP1B, TBC1D12, NOPCHAP1, TMEM140, LRRC75B, SLPI, CADM4,
PLCL1, LOC100524388, IFT38, CHAD, KRT72, KCNQ4, KCNG2, CCM2, TGS1, CNKSR2, C5orf30, SRD5A1, F1S1H9_PIG, ACTR6, SBF1, ZNF184, DNAJC18, APEX2, CHST12, BCL11A, PSMB9, ALKBH8, UPTI, FBXO7, LOC100515042,
ZNF624, HMX3, UCP3, RIMS2, VCF1, BAMBI, VPS13A, DUOX1, DDX56, UBR3, ATXN7L2, NLN, RAI2, RPUSD1, ZNF671, NUBPL, AQP3, MAPK8IP3, EFS, HLX, ZNF521, SLC11A1, LAMTOR2, POU3F4, NCKAP5,
ARHGEF39, CLN5, WNT10B, SIDT1, MSANTD3-TMEFF1, DHX29, ZNF512, IYD, KDM6B, CD93, HNF1A, LRRIQ1, GABPB1, RENBP, SEC61G, ZNF467, DAPK1, PER1, WAP, PRIM1, CACNG6, CBX8, HPRT1, NOX4, NEK1,
ARHGAP18, SPTB, GPRASP2, HAUS7, ALDH16A1, UBE2C, XPR1, ZNG1, GRHL3, SPOCK2, ZSWIM5, MYH14, SLC6A15, IL18R1, MIR504, I3LN83_PIG, TTF2, SCO2, TFEB, DPP4, OSR1, ARL11, RHOD, CCT8L2, ELAC1,
LOC100620339, A0A5G2R0J5_PIG, AMOTL2, MLST8, GRB10, IFT74, CHEK1, TAGAP, MERTK, CCNJ, CD2BP2, SLC45A1, DNAJB14, MINDY3, WRAP53, CLCC1, SLC46A3, WNT5B, TRAPPC12, IL1B2, MIR411, ZNF503, GPR173, DUOX2, IFT56,
TCHP, TRPM6, CHRAC1, ZBTB3, TRDN, AMN, PKLR, F1ST22_PIG, CCDC88A, TULP3, ZNF711, HAT1, ARHGAP45, TTYH2, MPI, DNAH12, FRK, ZNF250, SOX11, C19orf54, SDR42E1, MSH5, ZDHHC2, ZSWIM8, AP1S2,
SDAD1, LOC102165149, HAVCR1, LEO1, RASL12, NDUFAF3, LOC100622424, CBX2, MED27, SPATA20, ZNF48, PLIN3, LOC100513259, RPL22, UBE2B, DCBLD1, CCDC141, LOC110258131, A1BG, JPH1, SMC2, FES, LOC110259265, UTP3, NECTIN1,
AGAP3, CECR2, CLIP2, NFATC2IP, I3LFU3_PIG, DDX20, OTUD7B, WDR45, TOR4A, PARS2, PRKAA2, BOLA1, CCDC92, MCM8, EFNA5, TTR, ZNF185, SMUG1, GDF2, SEMA4A, GNPDA2, F2RL2, LRWD1, SYNRG, DCUN1D4,
C11orf1, CEACAM16, SORBS3, ADGRF5, SLC66A1, FGF9, RAB20, OXCT1, TMEM37, PDE4B, DBH, SARNP, FTSJ1, RPAP1, CEP170B, TRIM41, TSR3, CNP, SLC35F6, C1orf131, SPNS1, OIP5, SPC25, PRSS56, CCDC28A,
TRIP11, MAP2K5, TMEM132B, GINS3, TMEM242, BAG1, RANGRF, BCL6B, NFKBIE, GPR39, SIRAL2, GPR153, THYN1, NDRG2, DYRK2, RASA2, LOC110259104, GLA, TOMM20L, POLB, UPP1, SRRD, FLYWCH1, CCSAP, RUNX1,
FYB1, AK1, PHF1, RNF135, CHCHD4, RNF20, NTHL1, FRMPD2, E4F1, DDRGK1, SLC25A40, HIVEP1, WDR76, ATP6V1H, CAPN3, PGAP6, PRRG2, SOWAHB, TENT4A, CCDC12, SLC19A2, PCDH17, MON1A, IL2RG, DMAP1,
ANKRD60, KBTBD3, SMPD3, DRC2, POLD1, ZFP1, NKG7, ZBTB1, PIN1, ADAMTS19, SGO2, FMO1, LOC100512549, KCNK15, FAM185A, FECH, ANKRD11, CPB2, CHRD, TMEM126B, ACP3, ALOX15B, SEPHS1, SLC38A10, ZIC1,
SLC25A20, AP1AR, FAM133B, UBA7, CYP21A1, RNF40, GRID1, HOXC4, RHOU, DUSP2, TMEM145, SLC5A8, COLGALT2, ZNF25, NSMAF, ZNF662, CYP51A1, DCLRE1B, ADORA2A, DNM1, GASK1B, CSNK1G2, PRRT2, WDR46, LOC100521140,
PDK2, LOC100620277, COL26A1, WDCP, ABTB3, LOC100153093, NGDN, MIR124A-2, PPP4R4, AKAP7, MARCHF8, LDB3, MINDY4, METTL25B, NADSYN1, CEP85L, CDC123, LOXL1, PDYN, PPP1R13L, ARMC7, IZUMO2, ME2, LRFN5, ADCY1,
SLA-DOA, RWDD3, TRHDE, SP9, OLFML2B, FMN2, NARS2, PYGB, PRPH, SCRN3, SFT2D2, CACNA1G, CDH18, HOXB9, ZNF576, HEPH, NEK3, DNTTIP1, PHYKPL, ADORA1, SYNJ1, TSPO, CSRNP1, B3GNT5, TGFB1,
CACNA1I, SLC13A5, SLC15A2, FGG, ATP5ME, FAM131C, CD200, IL22RA1, INTS1, RPRML, GAN, ZER1, FBXO40, ZNF287, PHYHD1, HSD11B1, KDM7A, TTK, MON1B, LLPH, RASGEF1A, KDM3A, FHAD1, BORCS5, TOR2A,
NOL6, HDDC2, K7GRN6_PIG, ITGAM, LDLRAD2, SESN2, EVI5, MTX1, WDR62, LOC100737988, COL15A1, CD8A, MSRB1, MIPEP, IL15, CLN8, GOLGA2, C14H22orf15, UNC45A, APOO, ASB15, SLC5A4, RWDD1, NR1D1, RAD51AP1,
RHCG, TTBK2, LOC100124654, ARHGEF16, ESRRG, TIMM22, SSTR1, NDUFA1, ZSWIM6, ADAM8, UPK2, INTS13, KCNH2, NDUFS1, LOC100151922, HMGXB3, ZSCAN31, SLC20A2, KLF8, I3L7K4_PIG, SPAG8, A0A5G2RHI4_PIG, PPOX, ssc-miR-92a, TMEM222,
AASDHPPT, MICALL1, TRAPPC11, TLE2, PERM1, CHRNA9, GPALPP1, NIPAL4, TEDC2, TAFA3, FHDC1, SLC68A1, PREX2, TXNRD2, NUDT11, GBE1, IFFO1, KIF11, YDJC, GGNBP2, NBAS, DCAF10, EFCAB7, CYP2J34, RLF,
PKNOX2, SYT11, ATG2A, ADAMTS8, ST3GAL5, MED12L, TMEM62, THUMPD2, PAPOLG, ANKMY2, VIL1, MTAP, HHIPL1, GEN1, SPSB3, ZIC3, SLC12A7, ACADL, NKX2-1, CC2D1B, TAB1, TMEM255B, RRN3, ZFYVE26, METTL1,
PGLYRP1, EXTL2, ACAD10, TMEM178A, FCGBP, ANK1, EMID1, CNTNAP1, LRRN2, RGS12, AEN, PHKB, F1RWE6_PIG, GALNT12, HYAL1, WDHD1, MDGA1, TMEM8B, RRP9, GREM1, VSX2, METRNL, MGAT4C, SNAP91, GAL3ST4,
SMIM19, PIM1, GRM7, AATF, SECISBP2, ISOC2, VAMP1, BANK1, ADSS2, RNF121, UBE3A, NEK8, PHKG2, ABHD3, SERINC2, MOB4, SYCE2, FAM20C, TUBA8, TSPO2, NSMCE4A, LIN54, DMXL2, TLCD3B, ARHGEF38,
TARBP2, MIRLET7I, MIB2, SCNN1D, ZBTB2, BLTP2, TMEM120B, PCDH7, TGM3, DTX4, REXO1, C11orf54, DHX58, PPP1R3G, MEOX2, RBM4B, BTBD19, BCL7A, CRTC3, FLAD1, FAM177B, COL9A2, WRAP73, IMPA1, NOL10,
E2F6, LOC110258642, SIK1, ADHFE1, CMTM7, GPR155, HS6ST2, LOC100738739, SRP9, CASS4, POP4, TTC24, SLCO5A1, MOB3C, PELP1, LRRC43, FAM178B, ZNF202, PHLPP2, IFNAR2, PPP1R14A, ORC1, PLP1, DOLK, MPZL3,
BAIAP2L1, SMPD1, LIG4, CA10, PIGR, TMEM158, PRDM10, OSGEP, RIPK1, LRRC73, ORAI1, RPS6KL1, RAC2, ABCG8, CDR2L, INIP, PCGF3, AMELX, MRPL35, CATSPERG, THAP4, ECHDC3, BSPRY, CCDC107, ZNF354B,
BRMS1L, LMTK2, ATOH8, COMMD8, ELF4, METTL21A, CARS2, SCN4A, S100A10, PRADC1, WIPI1, CASZ1, PLD4, GPKOW, SH2D6, HOXD9, SH2D3C, LOC100510975, KRT82, SLC25A16, RET, ADRA1B, INTS10, MST1, SLC49A3
